# dentin dysplasia type II

Organism: Homo sapiens
Source: Alliance of Genome Resources disease annotations
Evidence codes: IAGP association of genotype and phenotype

A dentin dysplasia characterized by primary teeth with discoloration and obliteration of the pulp chamber, and secondary teeth with normal coloration, pulps shaped like thistles or tubes, and ovoid pulp stones that has material basis in heterozygous mutation in the DSPP gene on chromosome 4q22.

Associated genes (1):
- DSPP (dentin sialophosphoprotein): implicated, IAGP

Identifier: DOID:0070707
Synonyms: coronal dentin dysplasia; DD-II; dentin dysplasia, Shields type 2; dentin dysplasia, Shields type II; dentin dysplasia, type 2; DENTIN DYSPLASIA, TYPE II
Parent terms: is a autosomal dominant disease; is a dental pulp calcification; is a dentin dysplasia
